Mesenchymal cells, Thymus
Homo sapiens, singleCellBase

Papers: Single-Cell RNA Sequencing Resolves Spatiotemporal Development of Pre-thymic Lymphoid Progenitors and Thymus Organogenesis in Human Embryos
Tissue: Thymus

Markers, PMID 31604687 (2):
COL1A2 PDGFRA
